Organism: Mus musculus
Source: CellMarker 2.0
Tissue: Kidney
Condition: normal

Marker genes (7):
- Cd163 (CD163 antigen): experiment (PMID 30712922)
- Ptprc (protein tyrosine phosphatase receptor type C): experiment (PMID 30712922)
- Itgax (integrin alpha X): experiment (PMID 30712922)
- Adgre1 (adhesion G protein-coupled receptor E1): reported as F4/80; experiment (PMID 30712922)
- Fcgr1 (Fc receptor, IgG, high affinity I): reported as CD64; experiment (PMID 30712922)
- Cd209a (CD209a antigen): reported as CD209; experiment (PMID 30712922)
- MHCII: experiment (PMID 30712922)

Cell type: Leukocyte, Kidney
Cell Ontology: CL:0000738
Papers: Biglycan evokes autophagy in Macrophagevia a novel CD44/Toll-like receptor 4 signaling axis in ischemia/reperfusion injury. Kidney international 2019 (PMID 30712922)
